microRNA set: positive regulation of synaptic transmission, cholinergic (GO:0032224)
Species: Mus musculus
Database: miEAA, GO Annotations indirect mature

microRNAs (13):
mmu-miR-1187 mmu-miR-125a-5p mmu-miR-146a-5p mmu-miR-1968-5p mmu-miR-3062-5p mmu-miR-3102-5p mmu-miR-466a-5p mmu-miR-466d-5p mmu-miR-466e-5p mmu-miR-466i-5p mmu-miR-466k mmu-miR-466l-5p mmu-miR-466p-5p
